Gene set: lycopene
Species: Homo sapiens
Database: Harmonizome dataset GeneRIF Biological Term Annotations
Description: An acyclic carotene commonly obtained from tomatoes and other red fruits. (Chemical Entities of Biological Interest Ontology, CHEBI_15948)
Set type: biological term
Association: gene-biological term associations from literature-supported statements describing functions of genes
Measurement: association by literature curation

Genes (13):
CD36 IGF1 KDR MMP2 MMP9 NFE2L2 NFKB1 NPC1L1 NR1H3 PLAU PON1 PPARG SCARB1
